# MP:0002784 abnormal Sertoli cell morphology

Organism: Mus musculus
Source: Enrichr library MGI Mammalian Phenotype 2017
Set type: genes associated with a phenotype

Genes (44):
Abca1, Abhd5, Acvr2a, Adra1b, Amhr2, Amph, Ar, Aspm, Cdk4, Clcn2, Cnot7, Dhh, Dmrt1, Dmrtc2, Dnaja1, Elmo1, Fads2, Fancl, Fndc3a, Fshb, Galnt3, Gata4, Gba2, Hmga1, Hmgb2,
Hoxa10, Inha, Inpp5b, Katnal1, Kcnj6, Mad2l2, Map7, Mybl1, Ncoa2, Nectin2, Npepps, Nr1h2, Plekha5, Rad23b, Rxrb, Serpina5, Sox3, Sox8, Tex14
